Organism: Canis lupus familiaris
Source: Gene Ontology annotations
Aspect: biological process
Evidence codes: IEA electronic annotation

Genes annotated directly (1):
- INSRR (insulin receptor related receptor): involved in, IEA

GO term: cellular response to alkaline pH
Any process that results in a change in state or activity of a cell (in terms of movement, secretion, enzyme production, gene expression, etc.) as a result of a pH stimulus with pH > 7. pH is a measure of the acidity or basicity of an aqueous solution.
Identifier: GO:0071469
Synonyms: cellular response to basic pH
Parent terms: is a response to alkaline pH; is a cellular response to pH
